Disease: Meningitis
Species: Homo sapiens
Database: DisGeNET, all sources
UMLS: C0025289
Class: Disease or Syndrome

Score 0.3 or more (3):
- C8A (complement C8 alpha chain)
- C8B (complement C8 beta chain)
- CRP (C-reactive protein)

Score 0.1 to 0.3 (66):
- HCN2 (hyperpolarization activated cyclic nucleotide gated potassium and sodium channel 2)
- HCN1 (hyperpolarization activated cyclic nucleotide gated potassium channel 1)
- IL10 (interleukin 10)
- PRF1 (perforin 1)
- BTK (Bruton tyrosine kinase)
- CYBB (cytochrome b-245 beta chain)
- HLA-B (major histocompatibility complex, class I, B)
- TLR4 (toll like receptor 4)
- XIAP (X-linked inhibitor of apoptosis)
- FAS (Fas cell surface death receptor)
- BCL2 (BCL2 apoptosis regulator)
- BCL6 (BCL6 transcription repressor)
- C4A (complement C4A (Chido/Rodgers blood group))
- C4B (complement C4B (Chido/Rodgers blood group))
- CD19 (CD19 molecule)
- CD79A (CD79a molecule)
- CD79B (CD79b molecule)
- CCR1 (C-C motif chemokine receptor 1)
- CR2 (complement C3d receptor 2)
- CSF2 (colony stimulating factor 2)
- CTLA4 (cytotoxic T-lymphocyte associated protein 4)
- CYBA (cytochrome b-245 alpha chain)
- DNASE1L3 (deoxyribonuclease 1L3)
- HLA-DPA1 (major histocompatibility complex, class II, DP alpha 1)
- HLA-DPB1 (major histocompatibility complex, class II, DP beta 1)
- HLA-DRB1 (major histocompatibility complex, class II, DR beta 1)
- IGH (immunoglobulin heavy locus)
- IGHM (immunoglobulin heavy constant mu)
- IGLL1 (immunoglobulin lambda like polypeptide 1)
- IL12A (interleukin 12A)
- JAK3 (Janus kinase 3)
- LAMC2 (laminin subunit gamma 2)
- SH2D1A (SH2 domain containing 1A)
- MEFV (MEFV innate immunity regulator, pyrin)
- NCF2 (neutrophil cytosolic factor 2)
- NCF4 (neutrophil cytosolic factor 4)
- PIK3R1 (phosphoinositide-3-kinase regulatory subunit 1)
- PRTN3 (proteinase 3)
- RAG1 (recombination activating 1)
- RAG2 (recombination activating 2)
- STAT4 (signal transducer and activator of transcription 4)
- TCF3 (transcription factor 3)
- TLR3 (toll like receptor 3)
- WAS (WASP actin nucleation promoting factor)
- WIPF1 (WAS/WASL interacting protein family member 1)
- CXCR4 (C-X-C motif chemokine receptor 4)
- KLRC4 (killer cell lectin like receptor C4)
- STAG2 (STAG2 cohesin complex component)
- TNFRSF13B (TNF receptor superfamily member 13B)
- PTPN22 (protein tyrosine phosphatase non-receptor type 22)
- TBK1 (TANK binding kinase 1)
- BLNK (B cell linker)
- ICOS (inducible T cell costimulator)
- FOXP3 (forkhead box P3)
- ERAP1 (endoplasmic reticulum aminopeptidase 1)
- NDE1 (nudE neurodevelopment protein 1)
- LRRC8A (leucine rich repeat containing 8 VRAC subunit A)
- NLRC4 (NLR family CARD domain containing 4)
- CYBC1 (cytochrome b-245 chaperone 1)
- VANGL1 (VANGL planar cell polarity protein 1)
- NLRP3 (NLR family pyrin domain containing 3)
- TNFRSF13C (TNF receptor superfamily member 13C)
- IL23R (interleukin 23 receptor)
- UBAC2 (UBA domain containing 2)
- NCF1 (neutrophil cytosolic factor 1)
- IL12A-AS1 (IL12A antisense RNA 1)

Score below 0.1, mostly text-mined (122):
IL6, MBL2, TNF, CXCL8, MMP9, ST11, CADM1, BPI, TLR2, BDNF, EGF, GAST, GALNS, ICAM1, IL1B, IL2RG, CXCL10, MECP2, MYD88, CXCL11, TCF12, TGFB1, VIM, RECQL4, BATF,
ENOSF1, CD248, NOD2, PAGR1, LINC01672, PARP1, AGRP, AMBP, APRT, KLK3, AQP4, C4BPA, CAMP, CAT, CD47, CDS1, CHI3L1, COX8A, CSF3, EGFR, ERBB2, ESR1, FCGR1A, FCGR2A, FCGR3A,
FN1, GC, GDNF, CXCL1, GYPC, CFH, HLA-A, HLA-G, PRMT1, IFNG, IGFBP2, IL1RN, IL17A, IL18, LSAMP, LYZ, MAPT, MDK, MFAP1, CXCL9, MMP3, MMP8, MMP12, MPO, NEU1,
NOS3, NTF3, OAS2, OAS3, OGG1, OMP, SERPINE1, PDE7A, PRNP, CCL3, CCL8, SLC11A1, STAT3, PRDX2, THBS1, TIMP1, HSP90B1, CNTNAP1, MARCO, TNFSF10, RIPK2, PER2, ARTN, NEURL1, MSC,
ABCB6, UBAC1, FST, WDHD1, NCOA6, SAMM50, SUMF2, LAMP3, IRAK4, AADAT, IL23A, TLR9, DDX56, CARD9, ARHGEF28, CARD14, MARCHF9, SLC46A1, LRG1, IFNL3, CYCSP51, LOC108281177
